Organism: Homo sapiens
Source: miEAA, NPInter mature

microRNAs (63):
hsa-miR-767-3p hsa-miR-661 hsa-miR-29b-2-5p hsa-miR-138-2-3p hsa-miR-4289 hsa-miR-299-3p hsa-miR-93-3p hsa-miR-212-5p hsa-miR-96-3p hsa-miR-370-3p hsa-miR-584-5p hsa-miR-4326 hsa-miR-4268 hsa-miR-29b-1-5p hsa-miR-1238-3p hsa-miR-3160-3p hsa-miR-22-3p hsa-miR-3120-3p hsa-miR-216b-5p hsa-miR-34a-3p hsa-miR-219a-1-3p hsa-miR-193b-3p hsa-miR-34c-3p hsa-miR-1182 hsa-miR-152-3p
hsa-miR-539-5p hsa-miR-671-3p hsa-miR-3186-3p hsa-miR-643 hsa-miR-1236-3p hsa-miR-24-2-5p hsa-miR-629-3p hsa-miR-320c hsa-miR-744-3p hsa-miR-423-3p hsa-miR-637 hsa-miR-320a-3p hsa-miR-885-3p hsa-miR-449c-3p hsa-miR-183-3p hsa-miR-30b-3p hsa-miR-1303 hsa-miR-766-3p hsa-miR-1224-3p hsa-miR-449a hsa-miR-1252-5p hsa-miR-877-3p hsa-miR-320b hsa-miR-558 hsa-miR-508-3p
hsa-miR-3185 hsa-miR-578 hsa-miR-6893-3p hsa-miR-545-3p hsa-miR-650 hsa-miR-320d hsa-miR-1203 hsa-miR-145-3p hsa-miR-1257 hsa-miR-218-2-3p hsa-miR-331-3p hsa-miR-449b-3p hsa-miR-216a-3p

microRNA set: MYBBP1A
